Organism: Drosophila melanogaster
Source: FlyEnrichr library GO Molecular Function 2018
Set type: genes annotated to a Gene Ontology molecular function

Genes (11):
- Bace (beta-site APP-cleaving enzyme)
- cathD (cathepsin D)
- CG10104 (uncharacterized protein)
- CG17134 (uncharacterized protein)
- CG17283 (uncharacterized protein)
- CG31926 (uncharacterized protein)
- CG31928 (uncharacterized protein)
- CG5860 (uncharacterized protein)
- CG5863 (uncharacterized protein)
- CG6508 (uncharacterized protein)
- Pgcl (Pepsinogen C-like)

Gene set: aspartic-type peptidase activity (GO:0070001)
